Disease: omodysplasia 2
Species: Xenopus tropicalis
Database: Alliance of Genome Resources disease annotations
Description: An omodysplasia that is characterized by shortened humeri, dislocated radial heads, shortened first metacarpals, craniofacial dysmorphism, and variable genitourinary anomalies and that has material basis in heterozygous mutation in the FZD2 gene on chromosome 17q21.
Identifier: DOID:0080845
Synonyms: FZD2-RELATED CONDITION; OMOD2; omodysplasia, autosomal dominant
Parent terms: is a autosomal dominant disease; is a omodysplasia; is a Facies
Evidence codes: IEA electronic annotation

Associated genes (1):
- fzd2 (frizzled class receptor 2): implicated via orthology, IEA based on FZD2 (Hsa)
